odontogenesis of dentin-containing tooth
Homo sapiens, miEAA, miRPathDB GO Biological process mature

microRNAs (12):
- hsa-miR-126-3p
- hsa-miR-135a-5p
- hsa-miR-1471
- hsa-miR-200c-3p
- hsa-miR-203a-3p
- hsa-miR-214-3p
- hsa-miR-326
- hsa-miR-34a-5p
- hsa-miR-34c-3p
- hsa-miR-4464
- hsa-miR-4748
- hsa-miR-765
